# GOCC_CILIARY_TRANSITION_ZONE

Organism: Mus musculus
Source: MSigDB 2026.2.Mm, GO cellular component

ciliary transition zone

Members (122):
- Ift140 (intraflagellar transport 140)
- Hsd3b2 (hydroxy-delta-5-steroid dehydrogenase, 3 beta- and steroid delta-isomerase 2)
- Ehd1 (EH-domain containing 1)
- Smim27
- Kctd10 (potassium channel tetramerisation domain containing 10)
- Tsc1 (TSC complex subunit 1)
- Cibar1 (CBY1 interacting BAR domain containing 1)
- Ift20 (intraflagellar transport 20)
- Rpgr (retinitis pigmentosa GTPase regulator)
- Cfap298 (cilia and flagella associate protien 298)
- Sptbn5 (spectrin beta, non-erythrocytic 5)
- Mks1 (MKS transition zone complex subunit 1)
- Crocc (ciliary rootlet coiled-coil, rootletin)
- Dync2li1 (dynein cytoplasmic 2 light intermediate chain 1)
- Ift57 (intraflagellar transport 57)
- Znrf1 (zinc and ring finger 1)
- Hsd3b1 (hydroxy-delta-5-steroid dehydrogenase, 3 beta- and steroid delta-isomerase 1)
- Sntb2 (syntrophin, basic 2)
- Sphk1 (sphingosine kinase 1)
- Grin2b (glutamate receptor, ionotropic, NMDA2B (epsilon 2))
- Mak (male germ cell-associated kinase)
- Pcdhb16 (protocadherin beta 16)
- Gnat1 (G protein subunit alpha transducin 1)
- B9d2 (B9 protein domain 2)
- Myo7a (myosin VIIA)
- Sema4d (sema domain, immunoglobulin domain (Ig), transmembrane domain (TM) and short cytoplasmic domain, (semaphorin) 4D)
- Bbs4 (Bardet-Biedl syndrome 4)
- Tctn2 (tectonic family member 2)
- D630045J12Rik (RIKEN cDNA D630045J12 gene)
- Tmem216 (transmembrane protein 216)
- Evi2a (ecotropic viral integration site 2a)
- Tmem80 (transmembrane protein 80)
- Smad3 (SMAD family member 3)
- Nphp1 (nephronophthisis 1 (juvenile) homolog (human))
- Chrna3 (cholinergic receptor, nicotinic, alpha polypeptide 3)
- Adgrv1 (adhesion G protein-coupled receptor V1)
- Ttbk2 (tau tubulin kinase 2)
- Cetn3 (centrin 3)
- Intu (inturned planar cell polarity protein)
- Mrgprf (MAS-related GPR, member F)
- Tctn1 (tectonic family member 1)
- Cibar2 (CBY1 interacting BAR domain containing 2)
- Alpk1 (alpha-kinase 1)
- Ttc8 (tetratricopeptide repeat domain 8)
- Cetn2 (centrin 2)
- Lca5 (Leber congenital amaurosis 5 (human))
- Rpgrip1l (Rpgrip1-like)
- Cdkl1 (cyclin dependent kinase like 1)
- Ahi1 (Abelson helper integration site 1)
- Ehd3 (EH-domain containing 3)
- Septin2 (septin 2)
- Arl13b (ADP-ribosylation factor-like 13B)
- Abraxas2 (BRISC complex subunit)
- Tulp3 (TUB like protein 3)
- Nek4 (NIMA (never in mitosis gene a)-related expressed kinase 4)
- Scnn1g (sodium channel, nonvoltage-gated 1 gamma)
- Kif17 (kinesin family member 17)
- Ift52 (intraflagellar transport 52)
- Traf3ip1
- Lztfl1 (leucine zipper transcription factor-like 1)
- Vcp (valosin containing protein)
- Unc119b (unc-119 lipid binding chaperone B)
- Cfap36 (cilia and flagella associated protein 36)
- Tmem67 (transmembrane protein 67)
- Rp1 (retinitis pigmentosa 1 (human))
- Ropn1l (ropporin 1-like)
- Macir (macrophage immunometabolism regulator)
- Kif3a (kinesin family member 3A)
- Topors (topoisomerase I binding, arginine/serine-rich)
- Tmem107 (transmembrane protein 107)
- Bmp2 (bone morphogenetic protein 2)
- Tmem237 (transmembrane protein 237)
- Hsd3b6 (hydroxy-delta-5-steroid dehydrogenase, 3 beta- and steroid delta-isomerase 6)
- Wdr19 (WD repeat domain 19)
- Ush1g (USH1 protein network component sans)
- Cfap410 (cilia and flagella associated protein 410)
- Ccsap (centriole, cilia and spindle associated protein)
- Nphp4 (nephronophthisis 4 (juvenile) homolog (human))
- Tmem17 (transmembrane protein 17)
- Tmem231 (transmembrane protein 231)
- Tbcc (tubulin-specific chaperone C)
- Pcdhb22 (protocadherin beta 22)
- Hsd3b4 (hydroxy-delta-5-steroid dehydrogenase, 3 beta- and steroid delta-isomerase 4)
- Arl3 (ADP-ribosylation factor-like 3)
- Gprc5c (G protein-coupled receptor, family C, group 5, member C)
- Cc2d2b (coiled-coil and C2 domain containing 2B)
- Cep164 (centrosomal protein 164)
- Tsga10ip (testis specific 10 interacting protein)
- Gnal (guanine nucleotide binding protein, alpha stimulating, olfactory type)
- Cdkn1b (cyclin dependent kinase inhibitor 1B)
- Cc2d2a (coiled-coil and C2 domain containing 2A)
- Adh1 (alcohol dehydrogenase 1 (class I))
- Bbs2 (Bardet-Biedl syndrome 2)
- Ush2a (usherin)
- Spata7 (spermatogenesis associated 7)
- Ift88 (intraflagellar transport 88)
- Rp1l1 (retinitis pigmentosa 1 homolog like 1)
- Adcy3 (adenylate cyclase 3)
- Fam161a (family with sequence similarity 161, member A)
- Bbs9 (Bardet-Biedl syndrome 9)
- B9d1 (B9 protein domain 1)
- Rpgrip1 (retinitis pigmentosa GTPase regulator interacting protein 1)
- Cetn1 (centrin 1)
- Pcm1 (pericentriolar material 1)
- Cep290 (centrosomal protein 290)
- Ift122 (intraflagellar transport 122)
- Kifap3 (kinesin-associated protein 3)
- Cplane2 (ciliogenesis and planar polarity effector 2)
- Iqcb1 (IQ calmodulin-binding motif containing 1)
- Rab37 (RAB37, member RAS oncogene family)
- Whrn (whirlin)
- Smad2 (SMAD family member 2)
- Cep131 (centrosomal protein 131)
- Cyld (CYLD lysine 63 deubiquitinase)
- Tubgcp5 (tubulin, gamma complex component 5)
- Hsd3b5 (hydroxy-delta-5-steroid dehydrogenase, 3 beta- and steroid delta-isomerase 5)
- Cplane1 (ciliogenesis and planar polarity effector 1)
- Fbf1 (Fas binding factor 1)
- Cfap53 (cilia and flagella associated protein 53)
- Hsd3b3 (hydroxy-delta-5-steroid dehydrogenase, 3 beta- and steroid delta-isomerase 3)
- Acly (ATP citrate lyase)
- Sh3pxd2a (SH3 and PX domains 2A)

Exact source: GO:0035869
